stress-activated MAPK cascade
Xenopus laevis, Gene Ontology annotations

A MAPK cascade that starts with the activation of a stress-activated MAP kinase cascade.

Identifier: GO:0051403
Synonyms: stress-activated MAPK signaling pathway; stress-activated MAPK signalling pathway; stress-activated MAPKKK cascade; stress-activated MAPKKK signaling pathway; stress-activated MAPKKK signalling pathway
Parent terms: is a MAPK cascade; is a stress-activated protein kinase signaling cascade
Aspect: biological process
Evidence codes: IEA electronic annotation; ISS sequence or structural similarity

Genes annotated directly (2):
- map3k20.L (mitogen-activated protein kinase kinase kinase 20 L homeolog): acts upstream of or within, IEA
- taok2.L (TAO kinase 2 L homeolog): acts upstream of or within, ISS
